Organism: Homo sapiens
Source: Enrichr library COVID-19 Related Gene Sets 2021
Set type: gene sets from coronavirus studies: infection signatures, host interactors and screen hits
Resource: https://maayanlab.cloud/covid19/

Genes (472):
A2M, ABCA6, ABI3, ACOT7, ACP2, ACSL3, ADAM10, ADAM9, ADAMDEC1, ADCK1, ADPGK, ADRB3, AKR7A2, ALDH18A1, ANKLE1, ANLN, AOAH, APBA3, APEH, APLP1, APOBEC3A, APOBEC3C, APOBEC3F, APOBEC3G, APOBEC3H,
APOL2, AQP5, ARHGAP11A, ARHGAP22, ARRB1, ARRDC3, ASS1, ATP2C1, AURKA, AVIL, AZU1, B3GNT9, BIN2, BLOC1S3, BMP7, BORA, BRCA2, BUB1, C2, C3, C5AR1, CA5B, CALCRL, CCDC15, CCDC87,
CCKBR, CCL1, CCL8, CCNA2, CCNB2, CCNO, CCR2, CCR5, CCR7, CD180, CD27, CD28, CD7, CD70, CD86, CDC20, CDC20B, CDC23, CDC42SE2, CDCA5, CDCA8, CDH3, CDK1, CDK5RAP1, CDR2,
CDT1, CDYL2, CEACAM5, CENPT, CEP55, CGA, CHRNA3, CHST12, CHST4, CLCA2, CLEC12B, CLEC1B, CLN6, CMA1, CMKLR1, CMTM3, CNP, COCH, COL15A1, COL1A2, COL3A1, COTL1, CPM, CPOX, CPVL,
CREB3L2, CREG1, CRTAP, CSF1R, CTPS1, CTSB, CTSD, CTSH, CTSW, CUL1, CXCL10, CXCL11, CXCL14, CXCL9, CYBRD1, CYP2S1, CYTIP, DDX20, DENND1C, DEPDC1B, DERL3, DLEU7, DLGAP5, DNAJC1, DNASE2,
DNASE2B, DSE, DTL, DUSP6, E2F7, ELMO1, ELP3, EOGT, EOMES, EPB41L2, EPHB1, ERGIC1, ERLN, ERP27, ERV3-1, ESCO2, EVC2, EXOC2, EZH2, F13A1, FAM111B, FANCI, FBXO30, FBXO43, FES,
FGFBP1, FH, FIBCD1, FLT3, FOXN4, FPR3, FUCA1, FUT2, FYN, GABRP, GAN, GAST, GFI1, GIMAP1, GIMAP1-GIMAP5, GIMAP4, GIMAP6, GIMAP8, GINS1, GIPC2, GIT2, GJB2, GLUD1, GNA15, GNLY,
GPR141, GPR146, GPR171, GPR183, GPR31, GRAP, GRN, GSDMA, GSTA5, GZMA, GZMB, GZMK, HAPLN3, HAVCR2, HERC5, HES6, HGF, HIBADH, HMOX1, HPSE, HTR7, HYLS1, ICOS, IDH2, IFI44,
IFI44L, IFI6, IFIT1, IFIT5, IGFBP1, IGFBP4, IGFBP7, IL10RA, IL12B, IL12RB2, IL16, IL21R, IL2RB, IP6K3, IRF8, ISG15, ITGA5, ITGB7, JAK2, JAM3, KCNA5, KCNIP3, KCNJ1, KCNK13, KCNN2,
KCTD5, KIF20A, KIFC1, KLF8, KLHDC8B, KLK11, KNSTRN, KNTC1, KPNA2, KRABD1, KRT6A, KRT6C, LCK, LDHC, LDLRAD3, LHFPL2, LILRA1, LMX1A, LPCAT3, LPXN, LRP11, LRRC61, LRRN4, LY6D, MAFB,
MAMDC2, MARCKSL1, MCM3, MCM5, MCOLN2, MEGF9, MELK, MFSD1, MFSD12, MGAT1, MKI67, MLLT11, MN1, MOB3B, MOXD1, MPEG1, MPI, MPP1, MS4A6A, MTPAP, MUC12, MX1, MX2, MXRA8, MYADM,
MYC, NAAA, NAGPA, NCAPH, NCKAP1L, NCKIPSD, NCOA4, NEIL3, NEK2, NHLRC3, NKG7, NLRP2, NLRP3, NNT, NR1H3, NR2E1, NREP, NRP1, NUF2, NUP88, NUSAP1, OAS1, OAS2, OASL, OLFML3,
OPN3, ORC1, OTX2, P2RX1, P2RX7, P2RY6, PADI3, PALD1, PANK3, PAQR8, PBK, PCTP, PDPN, PELO, PGAM1, PKMYT1, PLA1A, PLA2G2D, PLCL1, PLD3, PLD4, PLK1, PLK4, POC1A, PPFIBP2,
PPM1J, PPT1, PRC1, PREP, PRF1, PRKCH, PRKCQ, PRPS2, PTCRA, PTGIR, RAB30, RAB8B, RACGAP1, RAP2B, RASA4, RASD1, RASGRP3, RBP1, REC8, REEP4, RGL1, RIPK3, RNASE2, RNASE3, RNF144B,
RNF26, RPA1, RPS15A, RRM1, RRM2, SACK1D, SAMHD1, SAPCD2, SCARB2, SDC3, SEC23IP, SEC24D, SELPLG, SERPINB9, SERPING1, SFXN2, SGPL1, SGPP1, SH2D6, SHCBP1, SIGLEC1, SIGLEC14, SIRPB2, SIRPG, SLA2,
SLAMF7, SLAMF8, SLC15A4, SLC16A1, SLC16A12, SLC25A10, SLC29A3, SLC2A5, SLC2A6, SLC2A8, SLC2A9, SLC35A4, SLC38A5, SLC38A6, SLC38A7, SLC39A14, SLC39A8, SLC40A1, SLC43A1, SLC44A1, SLC46A2, SLC47A1, SLC5A7, SLC61A1, SLC6A4,
SLC7A7, SLFN5, SNX18, SNX22, SNX27, SOAT1, SPAG5, SPRY2, SS18, ST3GAL5, STARD8, STT3B, SUMF2, SYN1, TACC3, TBCCD1, TCF19, THEMIS2, TIGIT, TIPE3, TLR1, TM4SF1, TM4SF19, TM7SF3, TMEM106A,
TMEM117, TMEM176A, TMEM176B, TMEM255A, TMEM51, TMEM86A, TNFRSF11A, TNFRSF11B, TNFRSF1B, TNFRSF21, TOMM40L, TOP2A, TOR3A, TPBGL, TPCN2, TPP1, TPX2, TRAFD1, TRAIP, TREM2, TTC24, TTC39C, TTK, TXNDC5, UAP1L1,
UBAC2, UBE2C, UBE2J1, UBE2Q2, UBIAD1, UHRF1, ULBP2, UPK1B, UPK3B, VANGL2, VSIG4, WIPI1, WNT2B, WNT5A, YIF1B, ZMAT3, ZNF100, ZNF366, ZNF671, ZNF699, ZP3, ZWINT

Gene set: Top 500 up genes for SARS-CoV-2 infection in Rhesus macaques at Group 3 dose in Bronchoalveolar Lavage at 10 DPI from GSE156701
Study: GSE156701
